# genital disc development (GO:0035215)

Organism: Drosophila melanogaster
Source: FlyEnrichr library GO Biological Process 2018
Set type: genes annotated to a Gene Ontology biological process

Genes (24):
abd-A, Abd-B, aos, bnl, btl, cad, dac, Dll, dpp, dsx, Egfr, en, esg, hh, lbe, lbl, pnt, ptc, rho, S, sim, spi, tkv, wg
